Gene set: GOMF_PROTEIN_SERINE_THREONINE_KINASE_ACTIVATOR_ACTIVITY
Species: Mus musculus
Database: MSigDB 2026.2.Mm, GO molecular function
Description: protein serine/threonine kinase activator activity
Exact source: GO:0043539

Members (87):
Abl1, Acsl1, Adipoq, Als2, Atg13, Axin1, Bmp2, Bmp4, Bmp7, Cab39, Cab39l, Calm1, Calm2, Calm3, Ccdc88a, Ccnb1, Ccnd1, Ccnd2, Ccnd3, Ccnk, Ccnt1, Ccnt2, Ccny, Ccnyl1, Cd40lg,
Cdk5r1, Cdk5r2, Cks1b, Cks2, Dab2ip, Dazap2, Dbf4, Ddx3x, Dele1, Etaa1, Fam20a, Fermt2, Gcn1, Gdf2, Igf1, Igf2, Igtp, Iqgap1, Irgm1, Irgm2, Lgals9, Ltf, Map2k1, Map2k2, Map3k12,
Map3k13, Mapre3, Mlst8, Mnat1, Mob1a, Mob1b, Mstn, Mtcp1, Nbn, P2rx7, Parp16, Parp6, Parp8, Pim1, Rad50, Rheb, Rhebl1, Rictor, Samd15, Sav1, Slc27a1, Spry2, Strada, Stradb, Tab1,
Taok1, Tcl1, Tcl1b1, Tcl1b2, Tcl1b3, Tcl1b4, Tcl1b5, Tex24, Tgfb1, Tnks1bp1, Topbp1, Tpx2
